RREB1 (ras responsive element binding protein 1)
Homo sapiens, ChEA3 tissue library, breast

Content: genes co-expressed with the factor in samples of this tissue

Co-expressed genes (300):
ARID1B KMT2D CREBBP SHANK2 SRRM2 HECTD4 SRCAP ASH1L SZT2 VPS13D SMG1 HERC1 SPDYE16 RNF213 KCNC4 KMT2A NPIPB4 CFLAR PHC3 MDM4 RBM33 KANSL1 SIPA1L3 MPV17L RP11-206L10.2
SYNE2 N4BP2L2 LPP AC007790.4 WASH5P CIITA UBN2 HIVEP1 EP300 ZNF264 ZBTB20 ACSF3 DOCK8 RP11-124L9.2 PRDM2 RP11-848G14.5 PPP1R12B ITPR2 POLR2J3 RP5-916O11.3 PRRC2C ZNF609 R3HDM2 DIP2A PATJ
RERE AKAP13 RP11-384K6.6 TNRC6B SPDYE1 ZKSCAN1 ARID1A MACF1 AAK1 MED12 SPEN MRTFB USF3 SMG1P3 SMG1P1 NIP7P3 RP11-829H16.5 DDX17 MTND4P14 TNRC6C RP11-274B21.1 SETBP1 SFMBT2 LRRC37A2 ZNF814
YLPM1 PHF12 TRAPPC12 NFAT5 KMT2C ZNF652 ATF7IP ZBTB37 NDUFB10P2 SPG11 DIP2C-AS1 INO80D LIMD1 BMS1P1 ATXN3 EP400P1 TRIM56 EHMT1 CICP14 CRTC3 PDPK2P AP000769.1 ZNF154 BAZ2B SH3BP2
ZNF506 CLIP1 VPS13B RP11-274B21.2 HERC2 SAMD4B TRIM66 EEF2K MYO9A PER2 MLLT6 PSD4 RP11-731D1.3 RP11-1023L17.1 CHD2 AGO3 TULP4 CUL9 ZNF587 ANKRD17 TSC1 CRIPTOP6 BICRA RP11-212F11.1 POGZ
GABPB2 PRR14L CABIN1 LRRC37A4P LRIG2 SHPRH ZNF142 DNAH1 PRR12 REL RAB11FIP1P1 ZNF587B MGA DNHD1 TMEM63A DOP1B KIAA1217 POU5F1P4 SETD1B CASZ1 SPDYE6 NOL4L EP400 HLA-DQA1 NLRC5
FOXK1 PLEKHM1P1 TNRC18 NPIPB5 ATXN2 CHST12 ZNF292 RP11-349G13.1 AP000347.2 GOLGA2P5 NCOR1 ZNF407 ATP5MC2P3 BIRC6 SNX29 PHACTR4 RP11-472I20.6 ANKHD1 FAM157A AKNA SLC35E3 NHLRC2 GGA1 GOLGA3 ATXN1
NCOA1 ANKRD30BL MTCL2 CSNK1G2P1 SPDYE5 RP11-291L22.9 LENG8 SFT2D2 NUP214 MAU2 TTN ZNF562 TAF1 GTF2IRD2 TMEM106A HMGB3P4 GTF2IRD2B ENOSF1 ZNF460 MDN1 NOD1 GK5 SAR1B ZC3H4 DDX3P1
RP11-329J18.4 KMT2B ZNF621 UBR4 POU2F1 NOPCHAP1 IKZF3 STAG3L3 XPNPEP3 VPS13C PRRC2B SMARCC2 IQSEC1 MAVS CCDC88C FTO VPS53 RP11-184I16.3 MTND5P5 E2F3P1 ANKLE2 NUMA1 NIPBL SMARCA2 CCDC57
REV3L NCOR2 ATM RPAP2 FRY KMT2E HSPE1P28 PBX1 NFIA ZFYVE26 PHF21A AFF1 AC066615.1 MBD5 RP11-629O1.3 ARHGEF34P HEMK1 KIAA1549L SLC35E2B RPS6KA5 MARF1 KIAA1671 SMG1P4 UTRN PCSK7
PROSER3 ZNF445 RP11-958N24.1 FARP1 SMAD2 RP11-126O22.1 TRRAP INTS3 ARHGAP32 RP13-1056D16.2 PLEKHG2 IRGQ ZNF37BP ZNF397 NF1 NCKAP5 POLR1HASP FOXO3 UBAP1L GVINP1 NFIC CLMN ALMS1 RAI1 PKD1
SULT1A1 ATXN7L1 ZNF91 RP11-354B3.1 EZH1 CHD9 ALPK1 ATN1 DGKH HCFC1 FCGR2C SETD5 TRAJ13 INTS6 NISCH TRAJ28 TRAJ37 THADA AUTS2 COL27A1 CACNA1C HELB SUZ12P1 TIGD1 HDAC4
